Gene set: sterol biosynthetic process (GO:0016126)
Species: Drosophila melanogaster
Database: FlyEnrichr library GO Biological Process GeneRIF
Set type: genes linked to the term through PubMed papers that mention both

Genes (11):
Acsl, Alas, EcR, Gclc, hh, Nadk1b, ouib, prd, spok, trpl, tsl
